diadenylate cyclase activity
Homo sapiens, Gene Ontology annotations

Catalysis of the reaction: 2 ATP = 3',3'-c-di-AMP + 2 diphosphate.

Identifier: GO:0106408
Synonyms: cyclic-di-AMP synthase
Parent terms: is a nucleotidyltransferase activity
Aspect: molecular function
Evidence codes: IEA electronic annotation; ISS sequence or structural similarity

Genes annotated directly (1):
- ADCY7 (adenylate cyclase 7): enables, IEA; ISS
